Organism: Mus musculus
Source: Gene Ontology annotations
Aspect: biological process
Evidence codes: IEA electronic annotation; IMP mutant phenotype; ISO sequence orthology

Genes annotated directly (5):
- Vcl (vinculin): involved in, ISO
- Rock2 (Rho-associated coiled-coil containing protein kinase 2): involved in, ISO
- Zdhhc21 (zinc finger, DHHC domain containing 21): involved in, IMP PMID:27653213
- Ikbkb (inhibitor of kappaB kinase beta): involved in, ISO
- Plcb1 (phospholipase C, beta 1): involved in, IMP PMID:27653213

Genes annotated directly: involved in, IEA; ISO (4):
- Rock1 (Rho-associated coiled-coil containing protein kinase 1)
- Tnfrsf1a (tumor necrosis factor receptor superfamily, member 1a)
- Tnf (tumor necrosis factor)
- Il1b (interleukin 1 beta)

Further genes annotated to more specific terms (11):
- Add1 (adducin 1)
- Akap11 (A kinase anchor protein 11)
- Cdh5 (cadherin 5)
- Cldn5 (claudin 5)
- Dicer1 (dicer 1, ribonuclease type III)
- F11r (F11 receptor)
- Proc (protein C)
- Rhob (ras homolog family member B)
- S1pr2 (sphingosine-1-phosphate receptor 2)
- S1pr3 (sphingosine-1-phosphate receptor 3)
- Vegfa (vascular endothelial growth factor A)

GO term: regulation of establishment of endothelial barrier
Any process that modulates the frequency, rate or extent of establishment of endothelial barrier.
Identifier: GO:1903140
Parent terms: is a regulation of endothelial cell development
Regulates: regulates establishment of endothelial barrier
Child terms with annotated genes: negative regulation of establishment of endothelial barrier (3); positive regulation of establishment of endothelial barrier (8)
